# CHD9

Organism: Homo sapiens
Source: Harmonizome dataset Pathway Commons Protein-Protein Interactions
Set type: interacting protein
Association: protein-protein associations from low-throughput or high-throughput protein-protein interaction data
Measurement: association by data aggregation

chromodomain helicase DNA binding protein 9.  (NCBI Entrez Gene Database, 80205)

Genes (119):
POLR2F, HDAC6, IPO4, DNALI1, MED13, MED16, SMN2, RXRA, NOP58, POLR2B, POLR2H, MED6, MYBBP1A, NR3C1, PRP4K, HNRNPM, CMSS1, MED7, RSL1D1, POLR2G, MED9, CDC23, UBC, RUVBL1, SMC4,
EIF4A1, MED29, TMPO, POLR2C, MED23, MED30, DDX3X, MED10, RNPS1, GCN1, HCFC1, MED19, DNAJA1, MED8, UBR5, SNRPD1, PPARA, FBL, RBM39, ELL2, MED21, TARDBP, POLR2I, POLR2E, NUMA1,
NOP56, MED1, MED18, HSPD1, BAG2, PNN, DDX20, NPM1, MED22, POLR2J, SRSF3, MED11, ESR1, TCOF1, MED24, DNM2, PTBP1, MED15, NOLC1, MED13L, LUC7L3, MED26, DDX39B, NONO, ACIN1,
ANAPC2, NOL8, CDK8, DDX21, DDX50, NR1I3, MED27, POLR2L, MED25, AFF4, SOX2, UBTF, KPNA2, TTN, SUMO2, DDX31, MED31, LMNA, ZCCHC10, MED12, HSPA9, MED4, POLR2D, HSPA1L, ANAPC5,
CDK19, POLR2A, PPIG, MED28, MED14, DDB1, MED20, RPAP2, DDX52, CCNC, MED17, ZBTB9, NOC4L, U2SURP, EEF1A1, ANAPC1, ZNF281, RANGAP1, AHCTF1

Link: http://www.ncbi.nlm.nih.gov/gene/80205
